# tumoral calcinosis, hyperphosphatemic, familial, 3

Organism: Homo sapiens
Source: GenCC gene-disease validity submissions

Genes (1):
- KL (klotho): limited (autosomal recessive, Ambry Genetics); limited (autosomal recessive, Genomics England PanelApp) PMID:17710231; limited (unknown, Labcorp Genetics (formerly Invitae)) PMID:17710231

Identifier: MONDO:0060715
